# CDCA8

Organism: Homo sapiens
Source: miEAA, miRTarBase mature

microRNAs (26):
- hsa-miR-3127-5p
- hsa-miR-766-5p
- hsa-miR-4779
- hsa-miR-6880-5p
- hsa-miR-6823-5p
- hsa-miR-5001-5p
- hsa-miR-4641
- hsa-miR-371b-3p
- hsa-miR-4721
- hsa-miR-6507-3p
- hsa-miR-532-3p
- hsa-let-7b-5p
- hsa-miR-4492
- hsa-miR-548az-5p
- hsa-miR-6077
- hsa-miR-16-5p
- hsa-miR-133a-5p
- hsa-miR-548t-5p
- hsa-miR-762
- hsa-miR-23b-3p
- hsa-miR-4446-3p
- hsa-miR-4498
- hsa-miR-188-3p
- hsa-miR-140-3p
- hsa-miR-765
- hsa-miR-548n
